Organism: Mus musculus
Source: Enrichr library MGI Mammalian Phenotype 2017
Set type: genes associated with a phenotype

Genes (18):
- Mapt (microtubule-associated protein tau)
- Als2 (alsin Rho guanine nucleotide exchange factor)
- Nefm (neurofilament, medium polypeptide)
- Dync1h1 (dynein cytoplasmic 1 heavy chain 1)
- Lama2 (laminin, alpha 2)
- Kif17 (kinesin family member 17)
- Spast (spastin)
- Dpysl3 (dihydropyrimidinase-like 3)
- Spg7 (SPG7, paraplegin matrix AAA peptidase subunit)
- Dst (dystonin)
- Plp1 (proteolipid protein (myelin) 1)
- Efhd2 (EF hand domain containing 2)
- Gdap1 (ganglioside-induced differentiation-associated-protein 1)
- Klc1 (kinesin light chain 1)
- Mbp (myelin basic protein)
- Gan (giant axonal neuropathy)
- Dock3 (dedicator of cyto-kinesis 3)
- Mfn2 (mitofusin 2)

Gene set: MP:0004768 abnormal axonal transport
